# dorsal/ventral pattern formation (GO:0009953)

Organism: Rattus norvegicus
Source: miEAA, GO Annotations indirect mature

microRNAs (8):
- rno-miR-130a-3p
- rno-miR-200a-3p
- rno-miR-290
- rno-miR-30a-5p
- rno-miR-30b-5p
- rno-miR-30c-5p
- rno-miR-30e-5p
- rno-miR-382-5p
